# C1GALT1C1

Organism: Homo sapiens
Source: Harmonizome dataset Pathway Commons Protein-Protein Interactions
Set type: interacting protein
Association: protein-protein associations from low-throughput or high-throughput protein-protein interaction data
Measurement: association by data aggregation

C1GALT1-specific chaperone 1. This gene encodes a type II transmembrane protein that is similar to the core 1 beta1,3-galactosyltransferase 1, which catalyzes the synthesis of the core-1 structure, also known as Thomsen-Friedenreich antigen, on O-linked glycans. This gene product lacks the galactosyltransferase activity itself, but instead acts as a molecular chaperone required for the folding, stability and full activity of the core 1 beta1,3-galactosyltransferase 1. Mutations in this gene have been associated with Tn syndrome. Alternatively spliced transcript variants encoding the same protein have been identified. [provided by RefSeq, Dec 2009] (NCBI Entrez Gene Database, 29071)

Genes (23):
B3GNT2 C1GALT1 LGALS3 MUC1 MUC12 MUC13 MUC15 MUC16 MUC17 MUC19 MUC2 MUC20 MUC21 MUC3A MUC3B MUC4 MUC5AC MUC5B MUC6 MUC7 MUCL1 NRF1 UBC

Link: http://www.ncbi.nlm.nih.gov/gene/29071
